# regulation of cargo loading into COPII-coated vesicle

Organism: Macaca mulatta
Source: Gene Ontology annotations
Aspect: biological process
Evidence codes: IEA electronic annotation

Any process that modulates the frequency, rate or extent of cargo loading into COPII-coated vesicle.

Genes annotated directly (1):
- TMED2 (transmembrane p24 trafficking protein 2): involved in, IEA

Further genes annotated to more specific terms (1):
- INSIG1 (insulin induced gene 1)

Identifier: GO:1901301
Synonyms: regulation of cargo loading into COPII vesicle; regulation of cargo selection into COPII-coated vesicle
Parent terms: is a regulation of intracellular transport
Regulates: regulates COPII-coated vesicle cargo loading
Child terms with annotated genes: negative regulation of cargo loading into COPII-coated vesicle (1)
